Organism: Caenorhabditis elegans
Source: Gene Ontology annotations
Aspect: molecular function
Evidence codes: IBA biological aspect of ancestor; IEA electronic annotation; IMP mutant phenotype; NAS non-traceable author statement

Genes annotated directly (4):
- fog-2 (F-box domain-containing protein): enables, NAS PMID:11076749
- lin-41 (Protein lin-41): enables, IMP PMID:25261697
- ncl-1 (B box-type domain-containing protein;B-box type zinc finger protein ncl-1;RING-type E3 ubiquitin transferase): enables, IMP PMID:26492166; IMP PMID:9508766; IBA
- ZC190.4 (SAM domain-containing protein): enables, IEA

Further genes annotated to more specific terms (22):
C35D6.4, ccch-1, ccch-2, ccch-5, cpb-1, cpb-2, cpb-3, dct-13, F38C2.7, gla-3, gyf-1, mex-1, mex-5, mex-6, moe-3, oma-1, oma-2, pie-1, pos-1, Y116A8C.19, Y116A8C.20, Y60A9.3

GO term: translation repressor activity
Antagonizes ribosome-mediated translation of mRNA into a polypeptide.
Identifier: GO:0030371
Parent terms: is a translation regulator activity
Child terms with annotated genes: mRNA regulatory element binding translation repressor activity (22)
